GO term: epidermal growth factor receptor signaling pathway
Species: Mus musculus
Database: Gene Ontology annotations
Description: The series of molecular signals initiated by binding of a ligand to the tyrosine kinase receptor EGFR (ERBB1) on the surface of a cell. The pathway ends with regulation of a downstream cellular process, e.g. transcription.
Identifier: GO:0007173
Synonyms: EGF receptor signaling pathway; EGF receptor signalling pathway; EGFR signaling pathway; epidermal growth factor receptor signalling pathway; ERBB1 signaling pathway; receptor tyrosine-protein kinase erbB-1 signaling pathway
Parent terms: is a ERBB signaling pathway
Child terms with annotated genes: ERBB2-EGFR signaling pathway (8)
Aspect: biological process
Evidence codes: IBA biological aspect of ancestor; IDA direct assay; IEA electronic annotation; IGI genetic interaction; IMP mutant phenotype; ISA sequence alignment; ISO sequence orthology; ISS sequence or structural similarity

Genes annotated directly (51):
- Bcar3 (breast cancer anti-estrogen resistance 3): involved in, ISS; IBA; IEA; ISO
- Tgfa (transforming growth factor alpha): acts upstream of or within, ISO | involved in, IDA PMID:17881575; IDA PMID:7752576; IBA
- Abcb1b (ATP-binding cassette, sub-family B member 1B): acts upstream of or within, IDA PMID:28790147
- Erbb4 (erb-b2 receptor tyrosine kinase 4): involved in, IBA; IEA
- Slc30a10 (solute carrier family 30, member 10): acts upstream of or within, ISO
- Ptk2b (PTK2 protein tyrosine kinase 2 beta): involved in, IBA; ISO
- Vil1 (villin 1): involved in, ISS; IEA; ISO
- Antxr1 (anthrax toxin receptor 1): acts upstream of or within, ISO
- Garem1 (GRB2 associated regulator of MAPK1 subtype 1): involved in, ISS; IBA; IEA; ISO
- Errfi1 (ERBB receptor feedback inhibitor 1): acts upstream of or within, IDA PMID:19683494; IMP PMID:22136853; IDA PMID:22975324; IMP PMID:24550287
- Epgn (epithelial mitogen): involved in, IDA PMID:11278323; IGI with Egfr PMID:23899604; IGI with Egfr PMID:24891618; IBA; 2 more
- Src (src proto-oncogene, non-receptor tyrosine kinase): involved in, IBA
- Ereg (epiregulin): involved in, IGI with Egfr PMID:28783046; IDA PMID:7706296; IBA; ISO; 4 more
- Btc (betacellulin, epidermal growth factor family member): involved in, IGI with Egfr PMID:18656477; IDA PMID:8456283; IBA; ISO; 1 more
- Adora1 (adenosine A1 receptor): involved in, ISO; IEA
- Ptpn11 (protein tyrosine phosphatase, non-receptor type 11): acts upstream of or within, IGI with Abl1 PMID:18827006; IGI with Abl2 PMID:18827006; IGI with Egf PMID:18827006; IGI with Egfr PMID:18827006 | involved in, IGI with Egfr PMID:10700187
- Caml (calcium modulating ligand): acts upstream of or within, IDA PMID:12919676
- Abcg2 (ATP binding cassette subfamily G member 2 (Junior blood group)): acts upstream of or within, IDA PMID:28790147
- Plcg1 (phospholipase C, gamma 1): involved in, ISS; ISO
- Bcar1 (breast cancer anti-estrogen resistance 1): involved in, ISS; ISO
- Iqgap1 (IQ motif containing GTPase activating protein 1): involved in, IMP PMID:17563371; IBA; IEA; ISO
- Spg21 (SPG21, maspardin): acts upstream of or within, IMP PMID:26978163
- Areg (amphiregulin): involved in, IGI with Egfr PMID:23086930; IGI with Egfr PMID:23333074; IGI with Egfr PMID:26243875; IGI with Egfr PMID:30770250; 3 more
- Abl1 (Abl proto-oncogene 1, non-receptor tyrosine kinase): acts upstream of or within, IGI with Egf PMID:18827006; IGI with Egfr PMID:18827006 | involved in, IBA; IEA
- Abcb1a (ATP-binding cassette, sub-family B member 1A): acts upstream of or within, IDA PMID:28790147
- Sack1a (scaffolding CK1 anchoring protein A): involved in, ISS; IBA; IEA; ISO
- Gab1 (growth factor receptor bound protein 2-associated protein 1): acts upstream of or within, IMP (occurs in epithelial cell) PMID:10779359 | involved in, IMP PMID:17881575
- Npr2 (natriuretic peptide receptor 2): involved in, IMP PMID:22987720; IMP PMID:26522847
- Erbb2 (erb-b2 receptor tyrosine kinase 2): involved in, IBA; IEA
- Shc1 (src homology 2 domain-containing transforming protein C1): acts upstream of or within, IDA PMID:23846654 | involved in, IBA
- Grb2 (growth factor receptor bound protein 2): acts upstream of or within, ISO | involved in, IGI with Gab1 PMID:17881575; IEA; ISO
- Egf (epidermal growth factor): acts upstream of or within, IDA PMID:15695332; IDA PMID:6315706; IGI with Egfr PMID:7641815; ISO | involved in, IDA PMID:12761849; IDA PMID:6248866; IDA PMID:7752576; IDA PMID:9529375; 3 more
- Plce1 (phospholipase C, epsilon 1): involved in, ISS; IEA; ISO
- Prickle1 (prickle planar cell polarity protein 1): involved in, IMP PMID:27378169
- Erbb3 (erb-b2 receptor tyrosine kinase 3): involved in, IBA; ISO
- Dbx2 (developing brain homeobox 2): acts upstream of or within, IDA PMID:37605090
- Sos1 (SOS Ras/Rac guanine nucleotide exchange factor 1): acts upstream of or within, IMP PMID:9030684; ISO | involved in, IEA; ISO
- Hbegf (heparin-binding EGF-like growth factor): acts upstream of or within, IDA PMID:12621152 | involved in, IBA; ISO; IEA; ISO PMID:8702723
- Plau (plasminogen activator, urokinase): acts upstream of or within, ISO
- Egfr (epidermal growth factor receptor): acts upstream of or within, IDA PMID:14712229; IDA PMID:15695332; IMP PMID:17686994; IGI with Egf PMID:7641815; 1 more | involved in, IMP PMID:12399441; IDA PMID:12761849; IMP PMID:23333074; IMP PMID:23899604; 12 more
- Abl2 (ABL proto-oncogene 2, non-receptor tyrosine kinase): acts upstream of or within, IGI with Egf PMID:18827006; IGI with Egfr PMID:18827006 | involved in, IBA; IEA
- Efemp1 (epidermal growth factor-containing fibulin-like extracellular matrix protein 1): involved in, ISS; IEA; ISO
- Arf4 (ARF GTPase 4): involved in, ISO; IEA
- Sox9 (SRY (sex determining region Y)-box 9): involved in, IDA PMID:21512138
- Adra2b (adrenergic receptor, alpha 2b): involved in, ISO
- Pdpk1 (3-phosphoinositide dependent protein kinase 1): involved in, IEA
- Socs5 (suppressor of cytokine signaling 5): acts upstream of or within, IDA PMID:15695332 | involved in, IEA
- Adgre4 (adhesion G protein-coupled receptor E4): acts upstream of or within, ISA PMID:12023293
- Kif16b (kinesin family member 16B): involved in, ISS; ISO
- Ptk2 (PTK2 protein tyrosine kinase 2): involved in, IBA
- Nrg2 (neuregulin 2): involved in, ISO

Genes annotated directly: involved in, IEA; ISO (11):
- Adam17 (a disintegrin and metallopeptidase domain 17)
- Adra2a (adrenergic receptor, alpha 2a)
- Adra2c (adrenergic receptor, alpha 2c)
- Akt1 (Akt serine/threonine kinase 1)
- Braf (B-Raf proto-oncogene, serine/threonine kinase)
- Ctnnb1 (catenin beta 1)
- Dgkq (diacylglycerol kinase, theta)
- Hdac6 (histone deacetylase 6)
- Mapk1 (mitogen-activated protein kinase 1)
- Mapk3 (mitogen-activated protein kinase 3)
- Pigr (polymeric immunoglobulin receptor)

Shown not to apply (1):
- Cripto (cripto, EGF-CFC family member): acts upstream of or within, ISO PMID:8006041
